Anterior cingulate area, ventral part, layer 2/3
Mus musculus (genes given as human orthologs), Harmonizome dataset Allen Brain Atlas Adult Mouse Brain Tissue Gene Expression Profiles

Set type: tissue
Association: gene-tissue associations by differential expression of gene across tissues
Measurement: gene expression by in situ hybridization

High expression (780):
NCKAP1, SGTB, PGAM1, TRIM32, USF1, USPL1, CHN1, HIVEP1, NMRK2, CYB5R4, FAR1, KIFBP, PLPP7, ATP6V0E2, NDUFC2, MAPK8, PCNX2, STRN4, BAK1, SERINC1, ANKRD39, TOX, ABHD12, COG3, AGBL3,
SENP6, EMC2, MRPL41, FER, DEDD, CFAP77, FARP1, SYNGR1, PGBDF, SPG7, HCFC2, NUDT16, ARL14, PBLD, SPRED1, NOS3, PPARA, TBK1, VAPA, PHF5A, ELP5, ASB1, ARMC2, NCBP2, CDIPT,
ADCK1, NR1H4, UBE2D3, TBC1D24, GFRA2, VPS4B, GPALPP1, PRDM6, HIGD1C, FCER1A, R3HDML, PPWD1, H2AC15, CREBBP, MTMR6, LINGO1, ZMYM2, FGF17, SF3B2, TPD52, ADCY2, CD72, GPATCH2L, CDK2AP2, SLC11A1,
RCN3, HEPHL1, TBPL2, MGA, MRPL38, PPP1R12A, DECR2, IER5L, ZNF365, SIRPB1, NXT1, LY9, TPPP, RTN3, IFRD1, FBXO11, TUBGCP2, YBX3, PPP6C, SERINC4, CFAP299, CDK13, NLGN2, MLF2, MARCHF3,
ZNF205, WDR48, CSRNP3, GNL2, DDX3Y, DOK7, BMERB1, SULF2, CREG2, OR4E2, HK1, DYNLL1, SATB2, NCOA5, INTS15, CTDP1, OSR2, TRIB1, PTPRK, RIC8A, SMYD1, NRN1, LTK, PHF24, RNF14,
CD2AP, CXXC4, WDR45, NLRP12, DUSP6, SYF2, SLC39A10, ATP6V0C, SLC3A2, MTARC2, FABP3, RBM45, SPOCK1, ABCB6, NLGN1, WDR54, ABHD17A, POLR2F, LAMC2, TFR2, IGSF9B, PSME4, NLN, ARPC3, DDX6,
CSMD1, FOSB, KIF21B, ST3GAL5, LACTB2, RGS9BP, SLC37A2, MBIP, STX7, METTL1, CHRNA2, SREBF2, PNPLA5, PRDM15, SMIM24, VAMP5, HIP1R, DAND5, FCHO1, RTF1, CSDE1, ST6GAL2, TRMT1, NDST3, PSMC2,
TMEM127, C11orf68, GSK3B, IKZF3, CCDC125, MRPL50, DLGAP1, ATAD1, TMEM52B, ZNF473, DHX16, SYNJ2BP, SIRT7, RAPGEF5, TAS2R10, NEUROG2, S100A6, BRD1, BORCS5, SLC25A29, RMDN1, SFT2D1, SOWAHB, SRPX, CYB5A,
SPATA31G1, MECP2, NIPSNAP1, CORT, MXD1, CRKL, PTER, MYO1H, R3HDM4, CDH11, KLHL18, NARS2, GTPBP4, GZF1, MSL3, B3GALT1, COPS7A, LACC1, CLCN2, DARS2, GNG12, FTH1, ART3, CHSY3, IL17RE,
TIPE1, FGF4, C4orf36, CAMK1G, FBXO4, FRRS1L, RER1, PIM3, CATSPERZ, CD36, TRAK2, SIRT1, CIB3, LDB2, KMT2E, NPC1L1, CABP5, FHOD3, GPR146, EPOR, DDIT3, DNAI1, ATP5MK, LDLRAD4, EVC,
UGGT2, PSMB4, EVI5, PPME1, GRM2, KIF4A, HPRT1, IL11RA, MMD, PACS1, MTMR12, DENND4C, ZMYND15, SH2D6, RBM18, EXOC3L4, MYLK3, RIOX1, RIMBP2, PHKA2, NDUFB9, LIPF, ATL1, LRRC41, LRCOL1,
YY1, FOXJ2, HSPBP1, DKK3, BECN1, BBS1, NOTO, LOC728637, LZTR1, ZSWIM4, RSPH3, STMN1, FAM216A, OR2AG1, ZBTB37, PMPCA, ATF6, AFAP1L1, SERPINF2, KCNH7, ADGRL3, DIAPH3, ARHGAP1, USP15, OTOS,
RALGAPB, LRRC71, KLHL20, EEF1D, GDF5, WIPF2, TMEM74, DNM1, RAB2A, ADRA1D, KAT14, SHC4, SNX25, GUCY1B1, RAB26, GRAMD2A, MGAT4B, STK25, EFNA4, FXYD7, CYB5D2, TNFAIP2, MAF1, PM20D2, KAT2A,
TNRC6B, PDAP1, GRINA, NUDT18, TXNDC8, TBR1, DUSP7, HIPK3, CDK2, SCAMP5, KIFAP3, COPZ1, PSD3, ARFGAP2, STXBP5L, XDH, GALNT9, GOPC, FREM2, ANKRD33B, LYPD5, DKKL1, WDR1, SSPN, NXPE4,
MYO18A, CSNK2A2, RNF144A, BTBD10, FRMPD4, TNIK, KCNT2, REG1A, NAT2, MCOLN1, CACNB4, SPTAN1, RLN1, FUBP3, RMC1, PI4K2B, RPE, TTC28, RPL15, KLHL34, PDPK1, BBOF1, ZMIZ2, NXPH2, FBXL14,
PSMB5, HIVEP2, CNGA1, EIF2S1, RAB6B, ASNSD1, MAT2B, QRICH1, PPP2R2C, HECTD4, RGS12, SQLE, ENOPH1, GRB2, MAPK8IP3, TIMMDC1, SLC15A4, TMEM232, PPID, NOL4, ITPA, ATP6V0D1, CPED1, FMN2, GNPDA1,
GADL1, ARAP2, UBE2D1, CHEK2, SPRED2, LDHA, MAP3K5, PJA1, SNRNP48, ADAM20, MYH10, CSN2, DENND1A, HDX, OXLD1, USP43, BTN2A2, HS1BP3, SERPINA12, PRDM1, ANKS6, GC, PER3, VIPR1, SUSD5,
DUSP14, BRD10, SLC45A2, DDX46, RAB39B, PNLIPRP2, LYZL4, EDC4, IL40, ACO1, MEGF9, RNF186, FBXO48, FIGLA, PPP1R11, ZNF502, DIS3L2, ZNF778, NLGN3, PIWIL2, DYTN, HIVEP3, NEIL1, FMO2, RXFP1,
RTN4RL2, TMEM69, CCDC28A, CPOX, TNNC1, UBTD2, RAD23B, MTHFS, METTL8, ATP1A1, ARPP19, CDK17, TTPAL, NFIX, VPS33A, YBX2, PTEN, METRNL, CERCAM, OTUD4, SF3B1, TNFRSF8, CNOT2, TCEANC2, NFRKB,
SAR1A, KLHL21, AICDA, CD3G, RNPEP, NAGLU, IL1A, DEPDC1, CENPK, GPR19, HKDC1, SNCA, ZKSCAN1, NASP, ZC3H11D, SEC61A2, BSDC1, LIN7B, CHTF8, ZPBP, EID1, GSTM1, JPT1, MARS2, GPBP1,
TAGAP, DTL, CCT6B, IL10, SIX6, ARC, DYM, MLLT6, LSM12, RTF2, AMBP, PEDS1, TCTN2, CXADR, BRAP, RDM1, TEX30, HOXA6, GLT8D2, LRP4, MIER1, FHL2, GPR26, SLC25A53, RAD52,
CCDC124, TAPT1, TWF2, CHD1L, OBP2B, ZNF280D, IL6, MKRN3, UBE4A, DHX9, CDKL3, HACE1, ANG, AIMP1, PMEPA1, AGMO, CASP16P, SLC35F4, PDCD2L, TMEM64, DOCK3, BLTP3B, INTS12, EXOC5, FAM117B,
ARL16, EGR1, LMTK2, LEO1, VPS26B, SLC19A3, SLC30A5, SLC7A7, ING2, FAM135A, UNC13A, WDR83, SUN1, SMYD3, CLOCK, ANPEP, SPAG5, L3MBTL4, GABRR1, WHR1, AGO3, MRPL11, DAPP1, NT5C3A, RAB11FIP3,
PAK6, CDH12, MED13L, PFKP, ITGAM, KHDRBS1, SS18, XTBD1, RPAP3, AHDC1, FITM1, CDK10, BANK1, CASC3, MRPL30, PIK3C2G, ABRACL, EPOP, TFAM, TNFRSF13C, ANKRD1, E2F5, BLVRB, BTAF1, KNOP1,
MARK2, GABPA, P4HA1, TUBAL3, SLU7, ETFBKMT, SUSD2, GTF2H3, LAMA4, RANBP9, UBA2, TMEM200A, KCNG3, RBBP6, CLP1, PAK1IP1, SERPINI1, FOXK2, POLR1D, EPHB6, NOP58, JAK3, MICAL2, MIA3, FBXW7,
PLXNA2, NAPG, QTGAL, MTF2, STK38, TNPO2, CDYL2, NT5C, PRKRIP1, NGEF, UQCR11, ACMSD, PLOD2, WDFY4, UBR3, POLR1C, SEPTIN9, MADD, UBL4B, IPO5, PPM1N, PSMC3IP, CSPG5, NHLH1, OXGR1,
USP37, GNA14, SMARCA1, PSMB6, AMZ2, MATN2, DCAF13, PPP3R2, YIPF1, GNL3, UGT2A1, TOB1, NOS2, WDR82, NAPA, RNF19B, DNMT3L, CLEC1A, KIAA1549L, PLCL2, RTL6, PKNOX2, EPHB4, AFDN, TTC9B,
ENTREP2, LTBP1, DMAC1, PLA2G6, STRN3, SLC35A5, CD109, PRICKLE1, MEMO1, SYP, AGTPBP1, PDGFB, SMIM7, GCAT, SSU72, CCNYL1, OTOP3, XIRP1, CALHM5, FBXL17, PCID2, CFP, ADRA1A, TAS2R13, PRR23A,
RNASEK, C10orf88, BPIFB4, TBCE, GLCCI1, C2orf69, GDAP1L1, INTS10, CCDC17, NEK7, RBPJ, BTBD8, LIPG, LIPM, DERL2, ATXN7L3B, MAN1C1, NHLRC3, EIF2S2, CLTC, KRT36, RTP2, STXBP5, TOPORS, ZNF597,
UBE2K, FAM234B, BOC, DYNLT3, C1D, MORN4, FABP6, ZNF292, MMP7, KCNJ3, MEF2C, SYT16, HECW1, NLRC3, LDB1, FAM135B, YEATS4, LSM11, PEX3, ADIPOQ, DIO2, DOC2A, RTN4, APLP1, BAP1,
TCF25, LOC100506944, WBP11, ARHGAP32, CCNJ, DCTN2, DOHH, MAP3K10, TANC2, C1orf50, LANCL2, STK32C, TMEM63C, KBTBD12, MLIP, PDZRN3, H4C16, PRDM4, MKRN2OS, SRPK2, DNASE1L2, PRPSAP2, CNNM1, TTC19, HECW2,
GRM3, USH2A, TASOR, CASP2, UBAP2

Low expression (756):
TLL1, RLIG1, SLFNL1, RPL37, HIPK4, AMER1, FAM178B, DMRT3, ADGRG2, SPMIP3, OR51T1, ESRP2, FGL2, GREB1, CDHR1, FGB, LRCH4, TMEM150B, IRGM, DHRS9, DMC1, ALKBH5, SERPINA5, MMP19, GJA3,
ADAMTSL4, BRS3, MYBPH, DACH1, DPF3, CARNS1, NUTF2, NFIA, CLDN23, DPPA5, GHSR, MUCL3, ESCO2, MS4A5, TBX19, CDH1, KCNA7, SASH3, CYP2S1, PSKH1, MICOS10, PELI3, CRTAP, LHX4, CANT1,
MYBBP1A, DCDC2, BIRC7, WDR18, ZNF174, WDR5B, CLDN10, PTS, NAT1, SLC7A6OS, SPNS3, TAS2R39, TMC3, SERPINA9, FASLG, DTX3L, RGS1, KLK5, C5, S100A9, PLSCR5, CD70, DNLZ, SLITRK6, CHIA,
C3, SUSD1, DIS3L, CPA1, CD226, SOFU1, UTS2R, C8orf82, CAND1, AOAH, FKBP14, TRIM55, DCPH1, ARL9, SLC26A6, JAML, HOXC11, PEG10, MYH14, PDZK1IP1, CNPY1, ZNF35, ZDHHC12, LAMA1, IGF2BP2,
TMC5, GAL3ST4, CPB1, PRRG4, NCK1, RPL35A, NOTCH3, NUDT21, ACOT4, SMO, SPON2, PTGIS, GMIP, CHDH, GINS4, CAPN9, TXK, SLC12A4, DSE, TMEM11, VCP, REM1, LIPI, B9D2, TOPBP1,
DPAGT1, PHKB, NXPH4, KIFC1, TTC24, FBLN5, EIF3A, VWA3B, NEU2, SLC38A11, AGA, MAGED1, IGFBP1, TTLL3, PROKR2, SLC22A8, UBLCP1, HES6, UBE2R2, PKP1, SKAP1, HDLBP, CEP162, FOXD2, FILIP1L,
CTBS, CELSR1, ECE1, MAP7D3, HYAL2, NDST4, PRR5L, PCTP, CYSLTR1, SPEM1, AMDHD1, IMMP2L, KRT13, NIF3L1, ING4, TIMM50, FN1, HSD3B2, LPIN3, EPS15L1, SSBP1, RABEP2, TRH, TGFBR3, P2RY2,
IFNB1, ISL2, LCA5L, MCF2, FGD5, COX6B2, C1QL4, SEC16A, GCKR, GJA8, SALL1, LRRC52, ATP5PO, ALS2CL, G6PC2, NKAIN1, LIM2, TPRG1L, PTGIR, HNRNPM, AIF1L, CPVL, H1-2, PKD2, TSPAN9,
ABHD11, MDK, CDC7, PARP16, SLC29A1, TRIM47, HEPH, DENND1C, MTHFD2, FSHB, UBTF, PAPPA, MAD2L1, MTUS1, RPS13, LIN28A, PRKCSH, MRGPRF, MARF1, TLN2, RBM47, DHCR7, ADGRG3, TYW1, ROMO1,
SNUPN, ATF3, GPX1, CARD9, OAZ2, SARNP, NOD2, BORA, TPP1, NINJ2, PRR16, RENBP, ZFP92, MS4A1, UBE2C, UPP1, TFAP2B, GPR119, ZNF777, VWA1, NPFFR2, LIG1, STK31, CCPG1, IKBKB,
NDUFB7, CDH26, TRIM24, PWWP3B, CYP26A1, EGF, DLX3, CCDC42, ARID1A, KANSL3, GNG13, KLHL7, PTAFR, ETFRF1, MAGEB18, RNF207, MEX3A, HIF1A, TRIOBP, NCS1, SPRY1, RANBP10, PIK3R4, KCNA10, SHKBP1,
ZZEF1, TMEM120B, RBM8A, DBI, SCARA5, NLRX1, SLC66A2, MARCHF2, GPATCH2, SELENOO, WNT4, CFAP276, SCN11A, BPHL, IRAK1, OTOL1, EIF4G2, DQX1, CCR3, GFI1B, LCP1, PLA2G4D, DDRGK1, STIL, TNC,
EVL, CD209, STAT5B, LIME1, CACHD1, ATP2B3, ARHGAP22, DNAJC12, METAP1D, MPI, TCF23, PLK1, NRSN2, DSP, CA14, BRAT1, SPINK5, MCM5, LOC100652824, LPIN1, DRAP1, CD8B, TSLIG3A, TRDN, ADRB2,
ABCC1, SCEL, ARMH3, SPMIP9, A1CF, RNASE6, CMTM3, PIK3CG, MYO1F, TAPBP, HTR3B, SLC35G1, KANK4, KIZ, GARIN1B, EPB41L3, SLC25A12, TMCO4, RPS27A, PSMD10, EEA1, ERP27, PRXL2A, SLC16A14, CADM3,
ZBP1, LIPE, TMEM37, NDUFV3, EDARADD, GCM1, EAF1, ADGRF3, FAM234A, GGH, NKPD1, FOXJ3, ELOA, MED31, SPP2, FAM199X, SGO1, LRRC8E, RREB1, NDUFA5, NR1I3, ACBD6, ANXA6, SYT15, CCDC177,
BAZ2B, MEAF6, PDE6B, BANF2, ESYT3, CDC16, ABCA1, CYP4F12, PRMT7, KNL1, ADGRV1, HSD17B1, POMC, H2BC7, SPDYA, FCGBP, SOX21, SDF2, RXFP4, PBRM1, IFNG, ZNF202, ITIH2, FZD5, GAS2,
TRIM25, ARHGEF19, PLA2G5, KRT27, PNPLA3, PXN, TKFC, KLHL15, WASHC4, ARHGAP24, JPT2, TSR3, CIAO1, GMNN, ADAMTS4, PALM2AKAP2, CAMK2D, SLC60A2, ABCB4, TSPO, RPL28, S1PR2, PDE6D, AP1M1, ABCD4,
DACH2, ARL6IP6, LRRC26, RBM38, C9orf50, CASTOR1, KRT39, AIFM2, CELA2A, OAS1, CXCR6, TIMP4, PAPOLA, FNDC11, RBMS3, FKBP7, CNTD1, ZHX2, GPLD1, CYSRT1, CAMSAP3, C1orf116, ACSL6, MCRIP2, SYNGR3,
DEPP1, ATP2A3, TNS1, FIZ1, TLR6, ISLR, F2RL3, INPP4B, CCDC148, CDV3, CHD4, IQSEC3, ALG14, ARMH4, SNCG, IL24, DDHD1, ATPAF2, IGF2BP3, LDOC1, CITED1, ZNF558, MSN, RYK, LYRM9,
BUB1, FOXF1, AP4B1, MRPS12, FBXO16, FAM149B1, ERCC6L2, MYH11, APOA2, PAQR4, GPX7, TFB1M, PPCS, BNIP5, THBD, MAPK8IP1, CAPS2, ANGPTL1, ITGB6, LOX, GALK1, SLC12A7, GAS6, B3GNT5, HLX,
MNS1, CCDC70, TRIM26, FLVCR2, YIPF7, ZNHIT6, TNRC6A, UBE2F, CITED2, SLC16A12, PDCD11, BFSP1, PTGR2, GCGR, ROPN1L, ADCY4, SLCO4A1, CATSPER1, MANSC4, WDR31, PLD1, HSPB1, AQP5, ADAMTS14, SACK1H,
LGALS4, NSUN5, TMEM59L, PRPF4, GPHB5, CHRNB2, CKAP2L, C16orf90, BPTF, METTL6, RASSF9, CDX4, EPRS1, ELK3, SLC19A2, IGFBPL1, IL1B, MBD1, PSIP1, CNDP2, GDPD2, LRRC32, LSM14B, APP, ATP6V1B1,
ATP1B2, MRPL51, TMC6, CALML5, RRP36, FLI1, PRPH, MIX23, S1PR4, NSG1, PPP1R14D, CCDC8, ATP4A, EIF2AK4, RIMKLA, SLC9A1, HIRIP3, CNNM3, CCDC137, ZNF8, SPG11, KIF26B, RBM15B, CRISP2, EDN3,
P2RX7, CCDC63, BEST1, ACKR5, CCDC187, SLC29A4, POC5, TNK1, CASS4, SLC6A11, EML6, STAC2, RPUSD4, PYCR1, CDH22, CDK6, PMS1, FNTB, SLC25A36, CPSF3, S100G, NUDT9, TACR3, PCP2, RERE,
PTTG1, RHBDF2, SOCS6, SLC9A7, SLC29A3, MYF5, DNM3, TERB1, CNTFR, CIDEB, F2R, PGLYRP2, MIP, GUCA1B, NACA, SMARCAL1, ALX1, POU2AF1, PSAP, PRMT6, ACADS, PDHB, COL1A1, CROT, C1orf198,
NAA10, EPHA1, ARL14EPL, CLMB, STYK1, GJB1, ELAVL3, HMOX1, ENGASE, RIBC1, RPAP2, REEP6, LEMD2, CHRM2, BZW2, MTF1, C11orf86, DND1, KLB, FOXD3, EIF3F, IL6ST, AP5Z1, TMEM132C, EPB41L5,
CHRAC1, CBY3, ATP11C, VAMP8, DPF2, FZD9, SLC12A3, USP33, NTS, SLC45A3, FBXW10, ODAD3, TMEM43, SLC19A1, VLDLR, ABHD14B, DNA2, ATP6V1G3, DDX25, BAMBI, GUCA2A, GPATCH11, H2BC10, TMCC3, CMTM7,
EFCAB9, TAS2R14, NDUFB10, GALNT4, PGLYRP1, CNBD2, AIRE, STARD9, CHODL, NHERF2, RGP1, VAT1, OR51E1, PLEKHD1, IGF2BP1, ZSCAN10, NDUFV2, SULT1B1, C1orf35, BCL7C, ECEL1, GBP4, RAB37, THG1L, FIMP1,
MYO6, ARHGAP35, SEMA6A, FASTKD4, GDNF, JADE1, SIAH3, RTP1, COL9A2, CUL7, SSMEM1, SLC41A3, DRAM2, CCNT2, PAN2, PAH, PFDN2, OR1M1, CCR7, TDRD9, FBLN1, PTPN22, PNPLA7, PMEL, CDCP2,
SAR1B, TEAD2, YWHAB, MT-ND3, RARA, ESS2, PDSS2, HGSNAT, BHMT2, PAPSS2, DBNL, PRRX2, NFAM1, FXR1, ECM2, BEND7, AASDHPPT, RBAK, CAPNS1, CHD2, PHTF1, CAV1, RPL7A, RAB30, IL12RB1,
LAMP2, UBFD1, GLRA4, IGHMBP2, CRACR2A, RPE65
